Organism: Rattus norvegicus
Source: Rat Genome Database, Mammalian Phenotype annotations

Genes whose perturbation gives this phenotype (1):
- Cacna1f (calcium voltage-gated channel subunit alpha1 F): PMID:23425697

Phenotype: absent b-wave
absence of the wave in the electroretinogram that reflects the health of the inner layers of the retina, including the ON bipolar cells and the Muller cells
Identifier: MP:0020439
Parent terms: is a abnormal electroretinogram waveform feature
